Organism: Homo sapiens
Source: Harmonizome dataset GO Biological Process Annotations 2023
Set type: biological process
Association: gene-biological process associations from curated gene annotations
Measurement: association by literature curation

Genes (34):
ABHD4 ABHD5 ACP6 AGPAT1 AGPAT2 AGPAT3 AGPAT4 AGPAT5 DGKA DGKB DGKD DGKE DGKG DGKH DGKQ DGKZ GNPAT GPAM GPAT2 GPAT3 GPAT4 LCLAT1 LIPC LIPI LPCAT1
MBOAT2 PLA2G10 PLA2G2A PLA2G3 PLA2G6 PLD1 PLD2 PNPLA3 SLC27A1

Gene list: phosphatidic acid metabolic process
The chemical reactions and pathways involving phosphatidic acid, any derivative of glycerol phosphate in which both the remaining hydroxyl groups of the glycerol moiety are esterified with fatty acids. (Gene Ontology, GO_0046473)
Link: http://amigo.geneontology.org/amigo/term/GO_0046473
